DG(24:0/0:0/14:1n5)
Homo sapiens, Harmonizome dataset HMDB Metabolites of Enzymes

Link: http://www.hmdb.ca/metabolites/HMDB56112
Set type: metabolite
Association: protein-metabolite associations by manual literature curation
Measurement: association by literature curation

Genes (108):
AGK, AKAP13, ARAF, ARHGAP29, ARHGAP45, ARHGEF2, ARHGEF28, AWAT1, AWAT2, BRAF, CDC42BPA, CDC42BPB, CDC42BPG, CDIPT, CDS1, CDS2, CEL, CHPT1, CIT, DAGLA, DAGLB, DEF8, DGAT1, DGAT2, DGAT2L6,
DGKA, DGKB, DGKD, DGKE, DGKG, DGKH, DGKI, DGKK, DGKQ, GAL3ST1, GMIP, KSR1, KSR2, LIPC, LIPE, LIPF, LIPG, LPL, MOGAT1, MOGAT2, MOGAT3, MYO9B, PCYT1A, PGS1, PITPNM1,
PLCB1, PLCB2, PLCB3, PLCB4, PLCD1, PLCD3, PLCD4, PLCE1, PLCG1, PLCG2, PLCH1, PLCH2, PLCZ1, PLEKHM1, PLEKHM3, PLPP1, PLPP2, PLPP3, PNLIP, PNLIPRP1, PNLIPRP2, PNLIPRP3, PNPLA2, PNPLA3, PNPLA4,
PRKCA, PRKCB, PRKCD, PRKCE, PRKCG, PRKCH, PRKCI, PRKCQ, PRKCZ, PRKD1, PRKD2, PRKD3, RAF1, RAPGEF2, RASGRP1, RASGRP2, RASGRP4, RASSF1, ROCK1, ROCK2, SGMS1, SGMS2, SLC27A1, STAC3, TNS2,
TRPC3, TRPC6, TRPC7, UNC13A, UNC13B, UNC13C, VAV2, VAV3
